Organism: Sus scrofa
Source: Gene Ontology annotations
Aspect: cellular component
Evidence codes: IBA biological aspect of ancestor; IEA electronic annotation

Genes annotated directly (2):
- WDR4 (WD repeat domain 4): part of, IBA; IEA
- METTL1: part of, IBA

Genes annotated directly: part of, IEA (9):
ALKBH8 BUD23 HSD17B10 METTL6 THUMPD2 THUMPD3 TRMT10C TRMT11 TRMT112

Further genes annotated to more specific terms (3):
- TRMT61A
- TRMT61B
- TRMT6

GO term: tRNA methyltransferase complex
A multimeric protein complex involved in the methylation of specific nucleotides in tRNA.
Identifier: GO:0043527
Parent terms: is a methyltransferase complex
Child terms with annotated genes: tRNA (m1A) methyltransferase complex (3); tRNA (m2G10) methyltransferase complex (2); tRNA (m7G46) methyltransferase complex (2)
